Trachea-endothelial cell
Homo sapiens, Harmonizome dataset Tabula Sapiens Gene-Cell Associations

endothelial cell from trachea associated with CL_0000115 (Tabula Sapiens)

Set type: cell type
Association: gene-cell type associations by differential expression of gene across cell types
Measurement: gene expression by RNA-seq

Genes (100):
- NTS (neurotensin)
- CCL21 (C-C motif chemokine ligand 21)
- ADM5 (adrenomedullin 5 (putative))
- RASA4 (RAS p21 protein activator 4)
- CYTL1 (cytokine like 1)
- ACKR1 (atypical chemokine receptor 1 (Duffy blood group))
- FAM167B (family with sequence similarity 167 member B)
- KIF19 (kinesin family member 19)
- RAB3C (RAB3C, member RAS oncogene family)
- SEMA6B (semaphorin 6B)
- HLA-DRB5 (major histocompatibility complex, class II, DR beta 5)
- ECSCR (endothelial cell surface expressed chemotaxis and apoptosis regulator)
- CPLX1 (complexin 1)
- PLVAP (plasmalemma vesicle associated protein)
- RASA4B (RAS p21 protein activator 4B)
- THSD1 (thrombospondin type 1 domain containing 1)
- THSD7A (thrombospondin type 1 domain containing 7A)
- SCARF1 (scavenger receptor class F member 1)
- ENG (endoglin)
- TSPAN7 (tetraspanin 7)
- CLDN5 (claudin 5)
- APLNR (apelin receptor)
- GPR146 (G protein-coupled receptor 146)
- ADCY4 (adenylate cyclase 4)
- C1QTNF9 (C1q and TNF related 9)
- JAM2 (junctional adhesion molecule 2)
- PCDH17 (protocadherin 17)
- SPRY1 (sprouty RTK signaling antagonist 1)
- PECAM1 (platelet and endothelial cell adhesion molecule 1)
- CCL14 (C-C motif chemokine ligand 14)
- ZNF385D (zinc finger protein 385D)
- TIE1 (tyrosine kinase with immunoglobulin like and EGF like domains 1)
- NRN1 (neuritin 1)
- NOTCH4 (notch receptor 4)
- SYT15 (synaptotagmin 15)
- STEAP1B (STEAP family member 1B)
- GNG11 (G protein subunit gamma 11)
- TMEM255B (transmembrane protein 255B)
- RELL1 (RELT like 1)
- EGFL7 (EGF like domain multiple 7)
- GPR3 (G protein-coupled receptor 3)
- HAPLN3 (hyaluronan and proteoglycan link protein 3)
- FKBP1A (FKBP prolyl isomerase 1A)
- RAMP3 (receptor activity modifying protein 3)
- INHBB (inhibin subunit beta B)
- PDE7B (phosphodiesterase 7B)
- HYAL2 (hyaluronidase 2)
- TACR1 (tachykinin receptor 1)
- COL15A1 (collagen type XV alpha 1 chain)
- FLT4 (fms related receptor tyrosine kinase 4)
- SHE (Src homology 2 domain containing E)
- A2M (alpha-2-macroglobulin)
- MAPK11 (mitogen-activated protein kinase 11)
- PIK3R3 (phosphoinositide-3-kinase regulatory subunit 3)
- LDB2 (LIM domain binding 2)
- PRCP (prolylcarboxypeptidase)
- MMRN2 (multimerin 2)
- SOX18 (SRY-box transcription factor 18)
- NEURL1B (neuralized E3 ubiquitin protein ligase 1B)
- IPO11 (importin 11)
- RASIP1 (Ras interacting protein 1)
- VWA1 (von Willebrand factor A domain containing 1)
- EMCN (endomucin)
- RND1 (Rho family GTPase 1)
- NPDC1 (neural proliferation, differentiation and control 1)
- IFITM1 (interferon induced transmembrane protein 1)
- ANGPT2 (angiopoietin 2)
- GBP4 (guanylate binding protein 4)
- CAPN11 (calpain 11)
- CYYR1 (cysteine and tyrosine rich 1)
- WSCD1 (WSC domain sialate O sulfotransferase 1)
- HSPG2 (heparan sulfate proteoglycan 2)
- EXOC3L2 (exocyst complex component 3 like 2)
- CLEC1A (C-type lectin domain family 1 member A)
- BAALC (BAALC binder of MAP3K1 and KLF4)
- IL15 (interleukin 15)
- ADAM15 (ADAM metallopeptidase domain 15)
- SNAI1 (snail family transcriptional repressor 1)
- PDLIM1 (PDZ and LIM domain 1)
- LRRC70 (leucine rich repeat containing 70)
- SLCO2A1 (solute carrier organic anion transporter family member 2A1)
- ERG (ETS transcription factor ERG)
- KIF25 (kinesin family member 25)
- ESAM (endothelial cell adhesion molecule)
- SULF2 (sulfatase 2)
- SOX7 (SRY-box transcription factor 7)
- CRIM1 (cysteine rich transmembrane BMP regulator 1)
- TMEM44 (transmembrane protein 44)
- SHANK3 (SH3 and multiple ankyrin repeat domains 3)
- HEG1 (heart development protein with EGF like domains 1)
- CLEC14A (C-type lectin domain containing 14A)
- ENPP2 (ectonucleotide pyrophosphatase/phosphodiesterase 2)
- ROBO4 (roundabout guidance receptor 4)
- FUT1 (fucosyltransferase 1 (H blood group))
- KANK3 (KN motif and ankyrin repeat domains 3)
- ARAP3 (ArfGAP with RhoGAP domain, ankyrin repeat and PH domain 3)
- MCTP1 (multiple C2 and transmembrane domain containing 1)
- MMRN1 (multimerin 1)
- EVA1C (eva-1 homolog C)
- CXCL9 (C-X-C motif chemokine ligand 9)
